clofibric acid
Homo sapiens, DSigDB

Evidence: text mining of abstracts

Genes named with it (1):
- GYPE (glycophorin E (MNS blood group)): PMID 20551240, 20551240, 21155392, 21155392, 21155392
